endoplasmic reticulum unfolded protein response (GO:0030968)
Drosophila melanogaster, FlyEnrichr library GO Biological Process GeneRIF Predicted zscore

Set type: genes predicted for the term from their co-expression with genes already linked to it

Genes (101):
AGO2, atl, blanks, C1GalTA, C3G, cbt, CDase, CG3251, cindr, cora, cpa, CtsL1, Cyt-b5, dl, egr, Ero1L, Exo84, fray, Gale, gammaCOP, garz, Gclc, GM130, Gpat4, Grasp65,
Gtpx, Hipk, Hnf4, Hrs, Ide, Idgf3, ImpL2, Irk1, Jra, kay, l(2)gd1, LKRSDH, loco, Madm, MAPk-Ak2, mbf1, Mfe2, mfrn, Moe, MTF-1, Myd88, Myo31DF, nes, Opa1, p38a,
PAPLA1, parvin, Pat1, Pi3K92E, pigs, Pngl, pnr, pnt, PPO3, PPP1R15, Pvf2, Pvr, Rab6, Rab7, raw, ref(2)P, RhoGAP18B, Rim2, Rip11, S6k, Sar1, Sara, sau, SCAR, scf,
SdhB, shrb, sktl, SPARC, spz, sqh, SREBP, stac, Stam, step, Strica, Su(dx), subdued, sw, Swip-1, Trap1, ush, Vha16-1, wgn, wkd, Xbp1, Xrp1, yata, Yif1, yki,
zfh1
